Organism: Homo sapiens
Source: miEAA, miRPathDB GO Biological process mature

microRNAs (21):
- hsa-miR-1233-5p
- hsa-let-7b-5p
- hsa-miR-423-3p
- hsa-miR-34a-3p
- hsa-miR-18a-3p
- hsa-miR-200a-3p
- hsa-miR-22-3p
- hsa-miR-125a-5p
- hsa-miR-324-5p
- hsa-miR-125b-5p
- hsa-miR-615-3p
- hsa-miR-106b-3p
- hsa-miR-27a-3p
- hsa-miR-93-5p
- hsa-miR-141-3p
- hsa-miR-5681b
- hsa-miR-3177-3p
- hsa-miR-518c-3p
- hsa-miR-96-5p
- hsa-miR-199a-3p
- hsa-miR-34a-5p

microRNA set: nucleotide phosphorylation
